microRNA set: Atpaf1
Species: Mus musculus
Database: miEAA, miRTarBase mature

microRNAs (2):
- mmu-miR-181a-5p
- mmu-miR-1941-3p
